Organism: Rattus norvegicus
Source: Rat Genome Database disease ontology annotations
Evidence codes: ISO sequence orthology

Genes annotated directly (1):
- Ppip5k2 (diphosphoinositol pentakisphosphate kinase 2): ISO from ClinVar; ISO from OMIM

Disease: autosomal recessive nonsyndromic deafness 100
An autosomal recessive nonsyndromic deafness characterized by prelingual onset of profound sensorineural deafness without vestibular involvement that has material basis in homozygous or compound heterozygous mutation in the PPIP5K2 gene on chromosome 5q21.1.
Identifier: DOID:0111638
Synonyms: autosomal recessive deafness 100; DFNB100; HEARING LOSS, AUTOSOMAL RECESSIVE 100; PPIP5K2-RELATED CONDITION
Parent terms: is a autosomal recessive nonsyndromic deafness
